# sialic acid transmembrane transporter activity

Organism: Rattus norvegicus
Source: Gene Ontology annotations
Aspect: molecular function
Evidence codes: IBA biological aspect of ancestor; IDA direct assay; IEA electronic annotation; ISO sequence orthology

Enables the transfer of sialic acid from one side of a membrane to the other.

Genes annotated directly (1):
- Slc17a5 (solute carrier family 17 member 5): enables, IDA PMID:15516337; IBA; IEA; ISO

Identifier: GO:0015136
Parent terms: is a carbohydrate derivative transmembrane transporter activity
Child terms with annotated genes: sialic acid:proton symporter activity (1)
